Organism: Homo sapiens
Source: Harmonizome
Disease-gene interactions from manually curated literature

## MELANOMA, CUTANEOUS MALIGNANT, SUSCEPTIBILITY TO, 2
Genes: CDKN2A

## Deafness, Autosomal Recessive 1A
Genes: GJB6, GJB3, GJB2

## Surfactant Metabolism Dysfunction, Pulmonary, 4
Genes: CSF2RA

## Dent Disease 2
A renal tubular transport disease that is characterized by tubular proteinuria, hypercalciuria, calcium nephrolithiasis, nephrocalcinosis and chronic kidney failure and has_material_basis_in X-linked recessive inheritance of mutations in the CLCN5 gene or OCRL1 gene. (Human Disease Ontology, DOID_0050699)
Genes: OCRL

## FRONTOTEMPORAL LOBAR DEGENERATION WITH TDP43 INCLUSIONS, GRN-RELATED
Genes: GRN

## PROGRESSIVE FAMILIAL HEART BLOCK, TYPE IA
Genes: HBN1, SCN5A

## AIDS-Related Opportunistic Infections
Genes: CD4

## Congenital Cataracts, Facial Dysmorphism, And Neuropathy
Genes: CTDP1

## PEROXISOME BIOGENESIS DISORDER 2B
Genes: PEX26, PEX10, PEX13, PEX1, PEX5

## Myasthenic syndrome, congenital, postsynaptic slow-channel
Genes: CHRNA1, CHRNB1, CHRND, CHRNE

## Leber Congenital Amaurosis 4
Genes: AIPL1

## Congenital disorder of glycosylation type 1H
Genes: ALG8

## Hypouricemia, Renal, 2
Genes: SLC2A9

## Chronic Periodontitis
Genes: TNFSF11, CXCL12

## Dystonia 3, Torsion, X-Linked
Genes: TAF1

## Deafness, Autosomal Recessive 21
Genes: TECTA

## Miller-McKusick-Malvaux-Syndrome (3M Syndrome)
Genes: CUL7

## Dihydropyrimidine Dehydrogenase Deficiency
A purine-pyrimidine metabolic disorder that is an autosomal recessive metabolic disorder in which there is absent or significantly decreased activity of dihydropyrimidine dehydrogenase, an enzyme involved in the metabolism of uracil and thymine. (Human Disease Ontology, DOID_14218)
Genes: DPYD

## Bile acid synthesis defect, congenital, 4
Genes: AMACR

## Char syndrome
Genes: TFAP2B

## Spondyloepimetaphyseal Dysplasia, Aggrecan Type
Genes: ACAN

## Cardiomyopathy, Dilated, 1AA
Genes: ACTN2

## Pyruvate Carboxylase Deficiency Disease
OMIM mapping confirmed by DO. [SN]. (Human Disease Ontology, DOID_3651)
Genes: PC

## CHARCOT-MARIE-TOOTH DISEASE, RECESSIVE INTERMEDIATE B
Genes: KARS1

## Lipodystrophy, Congenital Generalized
Genes: BSCL2, AGPAT2

## Cerebellar Ataxia, Mental Retardation, And Dysequilibrium Syndrome 2
Genes: WDR81

## Cutis Laxa, Autosomal Recessive, Type IIA
Genes: ATP6V0A2

## Pleural Neoplasms
Genes: XRCC3, RUNX1

## Mental Retardation, X-Linked 42
Genes: MRX42

## Metachromatic Leukodystrophy due to Saposin B Deficiency
Genes: PSAP


Collection: CTD Gene-Disease Associations
